Set: PMC9838129-JEV2-11-12272-s003.xlsx-log2 Normalized P15 KIT-EVs-Gene Names KIT
Species: Homo sapiens
Database: Enrichr library Rummagene kinases
Study: PMC9838129
Set type: gene sets mined from supplementary tables of open-access papers
Resource: https://rummagene.com/

Genes (392):
AARS1 ABCC1 ACLY ACSL3 ACSL4 ACTG1 ACTN4 ACTR2 ACTR3 ADAM10 ADSS2 AFDN AHCY AHNAK AKR1A1 ALDH9A1 ANO6 ANPEP ANXA11 ANXA4 ANXA5 ANXA6 ANXA7 AP2A1 APEH
ARF4 ARHGAP1 ARHGAP15 ARHGAP18 ARHGAP25 ARPC1B ARPC2 ARPC5L ASAH1 ATG3 ATIC ATP1A1 ATP1B3 ATP2B1 ATP2B4 ATXN10 BLVRA BSG BST2 BTK CAB39 CADM1 CALB2 CAND1 CAPG
CAPN1 CAPNS1 CAPZA1 CAPZA2 CAPZB CBFB CBR1 CCT2 CCT3 CCT4 CCT5 CCT6A CCT7 CD151 CD276 CD33 CD44 CD55 CD59 CD63 CD82 CD84 CD99 CD99L2 CDC42EP4
CHMP6 CIB1 CIT CLIC1 CLTA CLTC CNDP2 CNP CORO1A CORO1B CORO1C CSK CTPS1 CYFIP1 CYRIB DAGLA DARS1 DBNL DDAH2 DIAPH1 DIP2B DNAJB1 DNM2 DOCK10 DOCK11
DOCK2 DYNLL1 EEF1D EEF1G EEF2 EFHD2 EFNB1 EHD1 EHD2 EHD4 EIF3J EIF4H ENO1 ENO2 ENPP3 EPB41 EPB41L1 EPB41L2 EPHB1 ERBIN ESYT1 EZR F11R FASN FCER1G
FCGR2A FCGR2B FCGR2C FERMT2 FERMT3 FKBP4 FLNA FLNB FLOT1 FMNL1 FSCN1 G6PD GART GDI2 GFPT1 GLIPR2 GNA11 GNA13 GNAI2 GNAI3 GNAQ GNAS GNB1 GNB2 GNG2
GOLGA7 GPRC5C GRK6 GRN GSR GSTO1 GYG1 HCLS1 HPGD HSP90AB1 HSP90AB3P HSPA4 HSPA8 HSPB1 HSPH1 ICAM1 IDH1 IFIT1 IFIT1B IFIT3 IGF2R IGSF8 IL6ST ILK IPO5
IPO7 IQGAP1 IQGAP2 ITGA2B ITGA4 ITGA5 ITGAV ITGB1 ITGB3 ITM2B JAK1 JAM3 KIF14 KIF23 KIT KPNB1 KRAS L1CAM LAIR1 LAIR2 LAP3 LAT LAT2 LCP1 LDHA
LDHB LGALS1 LGALS9 LGALS9B LGALS9C LMNB1 LPXN LRP4 LYN MAP4K4 MARK2 MAT2A MDH1 MFGE8 MINK1 MPP1 MSN MTHFD1 MVB12A MYH9 MYO1C MYO1F NAP1L1 NAPA NCS1
NCSTN NECTIN2 NHERF1 NIBAN1 NIBAN2 NRAS NSFL1C OAS2 OLA1 OSBP OSTF1 OTUB1 PAFAH1B1 PAFAH1B2 PAG1 PAICS PALM2AKAP2 PDCD10 PDCD6IP PDLIM1 PDLIM5 PEPD PFKP PGD PGK1
PGLS PHACTR4 PHB1 PHGDH PI4KA PKM PLAUR PLEK PLIN3 PLSCR1 PLXNB2 PLXND1 PNP PPA1 PPM1H PPP1CC PPP1R12A PRC1 PRKAR1A PRKAR2A PRKCA PRKCB PRNP PROCR PSAT1
PSMA3 PSMB1 PSMC2 PSME2 PTPN6 PTPRA PTPRJ PYCARD PYGL RAB14 RAB2A RAB32 RAB35 RAB7A RAB8A RAB8B RAC2 RACGAP1 RACK1 RANBP1 RANGAP1 RASA3 RASAL3 REPS1 RFTN1
RHOG RNH1 RPL12 RPL15 RPL19 RPLP2 RPS18 S100A4 SCARB1 SDCBP SEMA7A SH3BGRL SH3BGRL3 SIGLEC14 SIGLEC5 SIGLEC6 SLC12A7 SLC16A1 SLC1A4 SLC1A5 SLC29A1 SLC3A2 SLC44A1 SLC7A5 SNAP23
SNX17 SNX2 SPART SPN SQSTM1 SRGAP2 SRI STAT1 STAT3 STK10 STK24 STOM STRAP STX4 STXBP2 STXBP3 STXBP5 SUGT1 SVIP SYK TAGLN2 TAOK3 TARS1 TBXT TESC
TFRC TLN1 TMBIM1 TMC6 TMC8 TNIK TPM4 TRPV2 TSG101 TWF2 TXNDC17 TXNRD1 TYK2 TYMS UBA1 UBA7 UBASH3B UBE2K UNC13D USP5 VARS1 VASP VAT1 VCL VCP
VPS25 VPS28 VPS37B VWA5A WAS WASF2 WDR1 YBX1 YES1 YKT6 YWHAE YWHAG YWHAH YWHAQ ZC3HAV1 ZDHHC5 ZYX
